mmu-miR-125a-3p
Mus musculus, RegNetwork

Targets (340):
1700018B24Rik, 2010003K11Rik, 2310002L09Rik, 4632433K11Rik, 4930483J18Rik, Abcd2, Accsl, Acsm3, Adissp, Agpat1, Aifm1, Alg5, Antxrl, Ap1g1, Arhgap10, Arhgap24, Arhgap36, Arid1a, Asb1, Asic1, Asic2, Atp11a, Atxn7l3, Aurka, B230219D22Rik,
B3gnt2, B4galt3, Bacc1, Bahd1, Baz2a, Bbx, BC024479, BC052040, Bcan, Bckdk, Bean1, Bnc2, Brca1, C130073F10Rik, C1galt1, C87436, Casp9, Catsperz, Cav1, Ccdc178, Ccdc198, Ccser2, Cct6b, Cd34, Cdip1,
Cdrt4, Celsr2, Cep112, Cfdp1, Cfl2, Chfr, Chmp4b, Cic, Cisd1, Clpx, Cnpy4, Col23a1, Crisp4, Crlf1, Cryl1, Csnk1e, Cspp1, Cuedc1, Dclk1, Ddost, Defb20, Dgkz, Diablo, Dnm1, Dpagt1,
Dppa1, Dpt, Dpysl2, Dvl1, E2f3, Efnb2, Eif6, Elapor1, Elavl2, Emcn, Ercc2, Esrp1, F13b, Fam219b, Fanci, Fap, Fbxl16, Fbxo33, Fbxo34, Fbxw4, Fcrla, Fgf13, Fgf6, Fis1, Fkbp5,
Flna, Flot1, Fndc4, Fos, Foxc2, Foxp3, Fstl1, Fyn, G3bp2, Ganab, Garre1, Ghrl, Gigyf2, Git1, Glg1, Gli3, Gm11437, Gng3, Gnl1, Gpm6a, Gpr17, Gpr3, Gprc5b, Grxcr2, Has2,
Hdac6, Hic2, Hoxd8, Hrh2, Hspd1, Htatsf1, Ide, Igf2bp2, Ikzf4, Il1r1, Ino80, Inpp5a, Inpp5j, Insyn2b, Ip6k2, Isoc1, Itga6, Kazn, Kcnc2, Khdrbs1, Klf6, Klhdc8b, Klhl13, Klhl20, Klk10,
Kmt5b, Krt25, Larp4, Lce3a, Lhx2, Limk2, Lpar3, Lratd1, Lsamp, Lypd6b, Mab21l1, Mab21l2, Mag, Map1b, Map2k6, Mapk1, Mapk10, Mapk1ip1l, Mapk9, Mark2, Mast2, Matn4, Mex3c, Mfng, Mlst8,
Mmp11, Mnat1, Mpc2, Mplkip, Ms4a13, Mtcp1, Mterf4, Mtmr14, Myh10, Myo1d, Nalf1, Ncam1, Ncmap, Ncoa1, Ndfip1, Ndst2, Ndufa6, Nectin2, Neurod2, Neurog2, Nfat5, Nfatc2, Nhej1, Nlk, Nptn,
Nr2c2ap, Nrbf2, Nrep, Nrp1, Nsg2, Ntn3, Nufip2, Nxph1, Oas1d, Obsl1, Olfml1, Otoa, Oxld1, Pakap, Parp16, Patz1, Pax1, Pcbp2, Pdk4, Pfpl, Pgm3, Pigs, Pin1, Pitpna, Pla2r1,
Plrg1, Polr3f, Ppa1, Ppp2r3a, Ppp2r5d, Ppp5c, Prdm5, Prdm6, Prok2, Prrc2b, Psd3, Ptcd1, Rab4b, Rad54l2, Rap2a, Rbm27, Rcc1, Rcl1, Reep6, Reg4, Rfx4, Rfxank, Rgl2, Rgs4, Rgs7bp,
Rgs9, Rhoa, Ric8b, Riok3, Rpp25l, Rps6kc1, S1pr1, Sack1g, Sall4, Satl1, Scara5, Scn3b, Sec13, Sec14l2, Septin11, Serf2, Serinc4, Sh2d1a, Sh3bgrl2, Sis, Slc16a14, Slc17a4, Slc22a28, Slc24a3, Slc25a33,
Slc26a3, Slc2a6, Slc30a3, Slc35f1, Slc35h1, Slc38a12, Slc6a17, Slc8a1, Slco2b1, Slco3a1, Slk, Smg1, Smim14, Smyd5, Snrpb, Snw1, Sox9, Sparcl1, Spata31d1c, Spmip3, Srpx2, Stip1, Stk11ip, Supt6, Surf4,
Suv39h1, Syt7, Taok1, Tardbp, Tex264, Tm9sf1, Tmem150a, Tmem59, Tnks, Trak1, Trdn, Trio, Trip12, Trpm3, Tsc22d1, Tsc22d3, Tsen54, Ttbk2, Ttc28, Ube2m, Ube2v1, Ube2z, Ubqlnl, Ubr1, Uevld,
Upk3bl, Usp19, Vtcn1, Ybx2, Yy1, Zbtb37, Zc3h4, Zfp280d, Zfp318, Zfp341, Zfp462, Zfp474, Zfp592, Zfp691, Zwint
